Disease: Bone marrow hypercellularity
Species: Homo sapiens
Database: DisGeNET, all sources
UMLS: C1860320
Class: Finding

Score 0.1 to 0.3 (26):
- FAS (Fas cell surface death receptor)
- FASLG (Fas ligand)
- CALR (calreticulin)
- CASP10 (caspase 10)
- JAK2 (Janus kinase 2)
- MPL (MPL proto-oncogene, thrombopoietin receptor)
- NPM1 (nucleophosmin 1)
- NUMA1 (nuclear mitotic apparatus protein 1)
- PML (PML nuclear body scaffold)
- PRKAR1A (protein kinase cAMP-dependent type I regulatory subunit alpha)
- PRKCD (protein kinase C delta)
- RARA (retinoic acid receptor alpha)
- RPS14 (ribosomal protein S14)
- SRC (SRC proto-oncogene, non-receptor tyrosine kinase)
- STAT3 (signal transducer and activator of transcription 3)
- STAT5B (signal transducer and activator of transcription 5B)
- ZBTB16 (zinc finger and BTB domain containing 16)
- CXCR4 (C-X-C motif chemokine receptor 4)
- SLC7A7 (solute carrier family 7 member 7)
- RASGRP1 (RAS guanyl releasing protein 1)
- TET2 (tet methylcytosine dioxygenase 2)
- BCOR (BCL6 corepressor)
- NABP1 (nucleic acid binding protein 1)
- TBL1XR1 (TBL1X/Y related 1)
- FIP1L1 (factor interacting with PAPOLA and CPSF1)
- IRF2BP2 (interferon regulatory factor 2 binding protein 2)
